# EW-1

Organism: Homo sapiens
Source: Enrichr library DepMap CRISPR GeneDependency CellLines 2023
Set type: genes whose CRISPR knockout reduces the fitness of a cancer cell line
Resource: https://depmap.org/

Genes (465):
AARS2, ABRAXAS1, ACAD9, ADAT2, ADAT3, ADSS2, AIFM1, AK2, AKIRIN1, AKTIP, ALG6, ANKRD34B, ANKRD49, ARF1, ARF3, ARPC2, ARPP19, ASH2L, ASPM, ATIC, ATP2C1, ATP5PF, ATP5PO, ATXN10, ATXN2,
AURKAIP1, BAP1, BCS1L, BECN1, BET1, BLTP2, BRCA2, BRD2, BRD7, BSG, C16orf90, C18ORF21, C1QBP, C9orf78, CA5A, CARS2, CCDC12, CCNC, CCNF, CD58, CDH11, CDIN1, CENPO, CENPP, CEP135,
CEP152, CEP295, CEP55, CEP63, CEP97, CHTF8, CIRSR, CLCC1, CMC1, CNN2, CNOT9, CNPY2, COA3, COA5, COA6, COA7, COASY, COIL, COQ2, COQ5, COX10, COX19, COX4I1, COX6B1, CPD,
CPOX, CRIPT, CTC1, CUL2, CYC1, DARS2, DDX1, DHODH, DHX30, DICER1, DLGAP5, DLST, DNAJC2, DNLZ, DOCK7, DOLK, DPH2, DPH6, DPY30, DRAP1, DROSHA, EARS2, ECSIT, EDC4, EED,
EEF1A1, EEFSEC, EIF4EBP2, EIF5B, ELAVL1, EPOP, ERAL1, EXOC8, FAM133A, FARS2, FASTKD5, FCGR1A, FH, FLI1, FPGS, FUBP1, FURIN, GART, GATAD2A, GATB, GET1, GFM1, GFM2, GLMN, GLRX3,
GLRX5, GNAT3, GPATCH1, GPI, GPX8, GUCA1C, H2AC25, HAPSTR1, HEATR6, HEMK2, HIKESHI, HNRNPA2B1, HSD17B10, HSD17B12, HSF1, HSP90AA1, HSP90AB1, HSPA14, HUS1, ICE2, IDH3A, IFT57, IGF1R, IMMT, INHBE,
INTS4, IQCB1, IRS2, ISCA1, JMJD6, KBTBD2, KCNA10, KDM8, KGD4, KIF14, KIF15, KIF22, KIF3A, KRT13, KRT8, KRTAP17-1, KRTAP21-1, LAGE3, LARP4, LARP7, LARS2, LCE1F, LCE2C, LIG1, LIG3,
LLPH, MAPKAP1, MAPKAPK5, MBOAT1, MBTPS2, MCMBP, MEAF6, MED19, MED7, METTL1, METTL15, METTL17, METTL23, MIIP, MIMS1, MIOS, MIPEP, MKLN1, MRE11, MRM2, MRM3, MRPL11, MRPL12, MRPL16, MRPL17,
MRPL18, MRPL20, MRPL22, MRPL23, MRPL24, MRPL28, MRPL3, MRPL40, MRPL42, MRPL44, MRPL46, MRPL47, MRPL48, MRPL51, MRPL54, MRPL58, MRPL9, MRPS15, MRPS17, MRPS18B, MRPS18C, MRPS2, MRPS25, MRPS26, MRPS27,
MRPS28, MRPS31, MRPS33, MRPS35, MRPS6, MRPS7, MRPS9, MTERF3, MTF1, MTFMT, MTHFD1, MTIF2, MTRF1, MYBL2, MYCBP, NAA35, NAA38, NAF1, NARS2, NDUFA10, NDUFA13, NDUFA2, NDUFA3, NDUFA6, NDUFB1,
NDUFB4, NDUFB5, NDUFB6, NDUFB8, NDUFS2, NDUFV1, NFE2L1, NFKBIE, NGRN, NIPBL, NOA1, NPM1, NR2C2AP, NRAS, NSMCE1, NSMCE2, NSMCE4A, NXT1, ORC3, P3H1, PACS1, PALS2, PARS2, PCMTD1, PDCD6IP,
PDSS1, PEX11B, PFAS, PFDN4, PGM3, PHF12, PI4KB, PIK3CA, PIK3R4, PITRM1, PMM2, PMVK, PNISR, PNKP, POLG, POLG2, POT1, POU2F1, PPA2, PPIH, PPOX, PPP1CC, PPP6C, PQBP1, PRDM10,
PRKRIP1, PRORP, PRUNE1, PSTK, PTAR1, PTCD1, PTDSS1, PUS1, PYM1, QRSL1, RAB7A, RAD51B, RARS2, RBM10, RBSN, RCC1L, RCN2, RCOR1, RDM1, RICTOR, RMI2, RNASEH2C, RNASEK, RNF123, RNF168,
RNF40, RPIA, RPL13A, RPL15, RPL21, RPL23A, RPL35A, RPL36A, RPL6, RPL7L1, RPP25L, RPRD1B, RPRD2, RPS10, RPS2, RPSA, RPUSD4, RRN3, RRP36, RTRAF, RTTN, RUBCNL, SAFB, SCGB2A1, SCO1,
SDHAF2, SDHB, SEC62, SELENOK, SEPHS2, SEPSECS, SERINC4, SFTA2, SHLD2, SHOC2, SINHCAF, SLC16A1, SLC25A10, SLC25A26, SLC25A51, SLC2A1, SLC35A1, SLC35D1, SLC39A10, SLC4A7, SLC7A1, SLIRP, SLMAP, SMARCA4, SMG1,
SMPD4, SMURF2, SNRPD3, SPAG5, SPCS1, SPRR1B, SREK1, SSBP1, ST13, STAMBP, STARD7, STN1, STRIP1, STT3A, SUB1, SUMO2, SUZ12, TACC3, TADA2A, TAF13, TDP2, TEDC1, TEDC2, TEFM, TEN1,
TFB1M, THOC6, TIMM17A, TIMM50, TIMMDC1, TIPRL, TKT, TMEM126B, TMEM41B, TOMM70, TOR1AIP2, TOR2A, TPRKB, TRIM8, TRMT10C, TRMT6, TRMT61A, TRUB2, TSEN34, TSFM, TSLIG3B, TTC14, TTC19, TTLL6, TUBD1,
TUBE1, TUFM, TWNK, TXNRD1, UAP1, UBA5, UBC, UBE2V1, UBE2Z, UFC1, UFM1, UGP2, UQCRB, UQCRQ, UROS, USE1, USP14, UTP14A, VEZT, VMA21, VPS29, VPS45, VPS54, WAC, WARS2,
WASL, WBP4, WDR36, WDR4, WDR59, WDR70, WDR73, WFDC9, XKR3, XRCC2, YEATS2, YWHAZ, ZBTB12, ZC3H3, ZEB2
